# Teratoma, Malignant

Organism: Homo sapiens
Source: Enrichr library DisGeNET
Set type: genes associated with a disease
Resource: https://www.disgenet.org

Genes (17):
- AFP (alpha fetoprotein)
- APEX1 (apurinic/apyrimidinic endodeoxyribonuclease 1)
- BAX (BCL2 associated X, apoptosis regulator)
- BCL2 (BCL2 apoptosis regulator)
- CD34 (CD34 molecule)
- EGFR (epidermal growth factor receptor)
- ERBB2 (erb-b2 receptor tyrosine kinase 2)
- GATA6 (GATA binding protein 6)
- KIT (KIT proto-oncogene, receptor tyrosine kinase)
- KPNA2 (karyopherin subunit alpha 2)
- PADI4 (peptidyl arginine deiminase 4)
- PDPN (podoplanin)
- POU5F1 (POU class 5 homeobox 1)
- TEAD1 (TEA domain transcription factor 1)
- TFPI2 (tissue factor pathway inhibitor 2)
- TNFRSF8 (TNF receptor superfamily member 8)
- TP53 (tumor protein p53)
